# glucose 1-phosphate metabolic process

Organism: Saccharomyces cerevisiae S288C
Source: Gene Ontology annotations
Aspect: biological process
Evidence codes: IEA electronic annotation; IGI genetic interaction; IMP mutant phenotype

The chemical reactions and pathways involving glucose 1-phosphate, a monophosphorylated derivative of glucose with the phosphate group attached to C-1.

Genes annotated directly (2):
- PGM1 (phosphoglucomutase PGM1): involved in, IGI with PGM2 PMID:8119301; IEA
- PGM2 (phosphoglucomutase PGM2): involved in, IMP PMID:10681519; IGI with PGM1 PMID:8119301; IMP PMID:8119301; IEA

Identifier: GO:0019255
Synonyms: glucose 1-phosphate metabolism
Parent terms: is a organophosphate metabolic process; is a carbohydrate derivative metabolic process
